Hypoplastic nipples
Homo sapiens, Human Phenotype Ontology gene annotations

Underdevelopment of the nipple.

Identifier: HP:0002557
Synonyms: Nipple hypoplasia; Small nipples
Parent terms: is a Aplasia/Hypoplasia of the nipples

Genes with this phenotype in their diseases (43):
- ALG9 (ALG9 alpha-1,2-mannosyltransferase): ALG9-CDG (ORPHA:79328, occasional)
- KIF15 (kinesin family member 15): 21q22.11q22.12 microdeletion syndrome (ORPHA:261323, occasional)
- CHRNG (cholinergic receptor nicotinic gamma subunit): autosomal recessive multiple pterygium syndrome (OMIM:265000)
- TUBB (tubulin beta class I): skin creases, congenital symmetric circumferential, 1 (OMIM:156610)
- PEX2 (peroxisomal biogenesis factor 2): peroxisome biogenesis disorder 5A (Zellweger) (OMIM:614866, 1/4)
- EDA (ectodysplasin A): X-linked hypohidrotic ectodermal dysplasia (OMIM:305100)
- SMC3 (structural maintenance of chromosomes 3): Cornelia de Lange syndrome (ORPHA:199, frequent)
- NSD1 (nuclear receptor binding SET domain protein 1): Deletion 5q35 syndrome (ORPHA:1627, frequent)
- KDM6B (lysine demethylase 6B): neurodevelopmental disorder with coarse facies and mild distal skeletal abnormalities (OMIM:618505, 1/1)
- TP63 (tumor protein p63): ectrodactyly, ectodermal dysplasia, and cleft lip-palate syndrome 3 (OMIM:604292, 6/6); ADULT syndrome (ORPHA:978, frequent); ADULT syndrome (OMIM:103285); 2 more
- RAD21 (RAD21 cohesin complex component): Cornelia de Lange syndrome (ORPHA:199, frequent)
- IKBKG (inhibitor of nuclear factor kappa B kinase regulatory subunit gamma): incontinentia pigmenti (OMIM:308300)
- SETBP1 (SET binding protein 1): Schinzel-Giedion midface retraction syndrome (OMIM:269150)
- FIG4 (FIG4 phosphoinositide 5-phosphatase): Yunis-Varon syndrome (OMIM:216340, 1/1)
- EDARADD (EDAR associated via death domain): ectodermal dysplasia 11B, hypohidrotic/hair/tooth type, autosomal recessive (OMIM:614941)
- NIPBL (NIPBL cohesin loading factor): Cornelia de Lange syndrome (ORPHA:199, frequent); Cornelia de Lange syndrome 1 (OMIM:122470)
- WNT7A (Wnt family member 7A): phocomelia, Schinzel type (OMIM:276820)
- PTPRF (protein tyrosine phosphatase receptor type F): breasts and/or nipples, aplasia or hypoplasia of, 2 (OMIM:616001, 1/3)
- LEF1 (lymphoid enhancer binding factor 1): Ectodermal dysplasia 17 with or without limb malformations (OMIM:621224, 4/10)
- MGAT2 (alpha-1,6-mannosyl-glycoprotein 2-beta-N-acetylglucosaminyltransferase): MGAT2-CDG (ORPHA:79329, occasional)
- GNE (glucosamine (UDP-N-acetyl)-2-epimerase/N-acetylmannosamine kinase): sialuria (OMIM:269921)
- SMC1A (structural maintenance of chromosomes 1A): Cornelia de Lange syndrome (ORPHA:199, frequent)
- BRD4 (bromodomain containing 4): Cornelia de Lange syndrome (ORPHA:199, frequent)
- RTL1 (retrotransposon Gag like 1): Kagami-Ogata syndrome due to paternal uniparental disomy of chromosome 14 (ORPHA:96334, occasional)
- USP9X (ubiquitin specific peptidase 9 X-linked): X-linked female restricted facial dysmorphism-short stature-choanal atresia-intellectual disability (ORPHA:480880, occasional)
- DLK1 (delta like non-canonical Notch ligand 1): Kagami-Ogata syndrome due to paternal uniparental disomy of chromosome 14 (ORPHA:96334, occasional)
- KRT10 (keratin 10): congenital reticular ichthyosiform erythroderma (OMIM:609165, 6/7)
- TWIST2 (twist family bHLH transcription factor 2): Barber-Say syndrome (OMIM:209885, 9/12); ablepharon macrostomia syndrome (OMIM:200110, 4/10); Barber-Say syndrome (ORPHA:1231, frequent)
- UBR1 (ubiquitin protein ligase E3 component n-recognin 1): Johanson-Blizzard syndrome (OMIM:243800)
- HDAC8 (histone deacetylase 8): Cornelia de Lange syndrome (ORPHA:199, frequent)
- CCDC47 (coiled-coil domain containing 47): trichohepatoneurodevelopmental syndrome (OMIM:618268, 4/4)
- NKX2-5 (NK2 homeobox 5): Deletion 5q35 syndrome (ORPHA:1627, frequent)
- ANTXR1 (ANTXR cell adhesion molecule 1): GAPO syndrome (OMIM:230740)
- TBX3 (T-box transcription factor 3): Ulnar-mammary syndrome (ORPHA:3138, frequent); ulnar-mammary syndrome (OMIM:181450, 3/3)
- FAT4 (FAT atypical cadherin 4): van Maldergem syndrome 2 (OMIM:615546, 1/1)
- PORCN (porcupine O-acyltransferase): focal dermal hypoplasia (OMIM:305600)
- PIGL (phosphatidylinositol glycan anchor biosynthesis class L): CHIME syndrome (OMIM:280000)
- KMT2D (lysine methyltransferase 2D): choanal atresia-athelia-hypothyroidism-delayed puberty-short stature syndrome (OMIM:620186, 3/9); Kabuki syndrome 1 (OMIM:147920, 5/12)
- MEG3 (maternally expressed 3): Kagami-Ogata syndrome due to paternal uniparental disomy of chromosome 14 (ORPHA:96334, occasional)
- KDM6A (lysine demethylase 6A): Kabuki syndrome 1 (OMIM:147920, 5/12)
- MEGF8 (multiple EGF like domains 8): MEGF8-related Carpenter syndrome (OMIM:614976, 1/5)
- SLC25A24 (solute carrier family 25 member 24): Fontaine progeroid syndrome (OMIM:612289)
- MAU2 (MAU2 sister chromatid cohesion factor): Cornelia de Lange syndrome (ORPHA:199, frequent)

Genes in whose patients this phenotype was looked for and not seen (4):
- BRAF (B-Raf proto-oncogene, serine/threonine kinase): cardiofaciocutaneous syndrome 1 (OMIM:115150, 0/1)
- KRAS (KRas proto-oncogene, GTPase): cardiofaciocutaneous syndrome 1 (OMIM:115150, 0/1)
- MAP2K1 (mitogen-activated protein kinase kinase 1): cardiofaciocutaneous syndrome 1 (OMIM:115150, 0/1)
- MAP2K2 (mitogen-activated protein kinase kinase 2): cardiofaciocutaneous syndrome 1 (OMIM:115150, 0/1)
